Organism: Homo sapiens
Source: Harmonizome dataset DGIdb Drug Targets 2026
Set type: drug
Association: protein-drug associations by data aggregation and curation
Measurement: association by data aggregation

Genes (10):
- HEXA (hexosaminidase subunit alpha)
- IKBKG (inhibitor of nuclear factor kappa B kinase regulatory subunit gamma)
- SLC47A1 (solute carrier family 47 member 1)
- ACP1 (acid phosphatase 1)
- DHFR (dihydrofolate reductase)
- FOLR1 (folate receptor alpha)
- STAT3 (signal transducer and activator of transcription 3)
- IL2 (interleukin 2)
- IDH1 (isocitrate dehydrogenase (NADP(+)) 1)
- AR (androgen receptor)

Set: PYRIMETHAMINE
Link: https://dgidb.org/results?searchType=drug&searchTerms=PYRIMETHAMINE
